Organism: Homo sapiens
Source: Gene Ontology annotations
Aspect: biological process
Evidence codes: IMP mutant phenotype

Genes annotated directly (1):
- STX3 (syntaxin 3): involved in, IMP PMID:24726755

Further genes annotated to more specific terms (107):
ANKFY1, ARL8B, ATL1, ATL2, ATL3, ATP13A2, BET1, BNIP1, C9orf72, CAV2, CHMP1A, CHMP1B, CHMP2A, CHMP2B, CHMP3, CHMP4A, CHMP4B, CHMP4C, CHMP5, CHMP6, CHMP7, CLN3, CLTRN, EEA1, EPG5,
GOSR1, GOSR2, MYH10, MYH9, NKD2, NSF, PIKFYVE, PIP4K2A, PIP4K2B, PLA2G5, PLEKHM1, PRRT2, RAB14, RAB20, RAB2A, RAB34, RAB39A, RAB4B, RAB7A, RAB7B, RAB8A, RUBCNL, RUFY1, RUFY4, SAMD9,
SEC22B, SNAP23, SNAP25, SNAP29, SNAP47, SNCA, SOX30, STX10, STX11, STX12, STX16, STX17, STX19, STX1A, STX1B, STX2, STX4, STX5, STX6, STX7, STX8, STXBP1, STXBP2, STXBP6, SYT1,
SYT11, SYT4, SYT7, TGFBRAP1, TLK1, TMEM175, TOM1, TSNARE1, USO1, VAMP1, VAMP2, VAMP3, VAMP4, VAMP7, VAMP8, VCPIP1, VIPAS39, VPS11, VPS16, VPS18, VPS33A, VPS33B, VPS39, VPS41, VPS4A,
VPS8, VTI1A, VTI1B, YIPF4, YIPF5, YIPF7, YKT6

GO term: organelle membrane fusion
The joining of two lipid bilayers to form a single organelle membrane.
Identifier: GO:0090174
Parent terms: is a organelle fusion; is a membrane fusion
Child terms with annotated genes: vesicle fusion (103); endoplasmic reticulum membrane fusion (5)
